Organism: Candida tropicalis MYA-3404
Source: Gene Ontology annotations
Aspect: biological process
Evidence codes: IEA electronic annotation

Genes annotated directly: acts upstream of or within, IEA (5):
- HAP2 (Hap2p)
- PTP3 (tyrosine protein phosphatase)
- SSK1 (mitogen-activated protein kinase kinase kinase)
- TRX1 (thioredoxin)
- YPD1 (Ypd1p)

Further genes annotated to more specific terms (1):
- ECM7 (Ecm7p)

GO term: regulation of cellular response to oxidative stress
Any process that modulates the frequency, rate or extent of cellular response to oxidative stress.
Identifier: GO:1900407
Parent terms: is a regulation of cellular response to stress; is a regulation of response to oxidative stress
Regulates: regulates cellular response to oxidative stress
Child terms with annotated genes: positive regulation of cellular response to oxidative stress (1)
